# Tmem196

Organism: Mus musculus
Source: miEAA, miRTarBase mature

microRNAs (18):
- mmu-miR-297c-3p
- mmu-miR-297a-3p
- mmu-miR-467d-3p
- mmu-miR-146a-3p
- mmu-miR-872-3p
- mmu-miR-669p-3p
- mmu-miR-466f-3p
- mmu-miR-669c-3p
- mmu-miR-467e-3p
- mmu-miR-467f
- mmu-miR-329-3p
- mmu-miR-467g
- mmu-miR-467c-3p
- mmu-miR-297b-3p
- mmu-miR-362-3p
- mmu-miR-467b-3p
- mmu-miR-466i-3p
- mmu-miR-466q
